# nucleobase-containing small molecule metabolic process

Organism: Xenopus tropicalis
Source: Gene Ontology annotations
Aspect: biological process
Further genes annotated only to more specific terms: 335
Evidence codes: IEA electronic annotation

The cellular chemical reactions and pathways involving a nucleobase-containing small molecule: a nucleobase, a nucleoside, or a nucleotide.

Genes annotated directly: acts upstream of or within, IEA (6):
cad, LOC116407971, rrm2, rrm2.2, rrm2b, uckl1

Identifier: GO:0055086
Synonyms: nucleobase, nucleoside and nucleotide metabolism
Parent terms: is a nucleobase-containing compound metabolic process; is a small molecule metabolic process
Child terms with annotated genes: nucleoside phosphate metabolic process (310); nucleobase metabolic process (26); nucleoside metabolic process (24); nucleobase-containing small molecule biosynthetic process (9); nucleobase-containing small molecule catabolic process (10)
